CTCF FIBROBLASTOFMAMMARYGLAND HG19
Homo sapiens, ChEA3, ENCODE ChIP-seq library

Content: genes bound by the factor in one ENCODE ChIP-seq experiment

Putative targets (1743):
ZBTB3, DOC2GP, NMUR1, ZNF555, XPR1, ARID5A, CMPK1, NTHL1, SMCP, SNHG11, BICRA, PRKAB2, DPY19L1, HACL1, LSM4, GHITM, CHD1L, MELTF-AS1, CSDE1, CGB2, SLC39A1, OXTR, ZNF277, CBLN2, CORO1C,
PKNOX2, SNHG20, ACTR6, ILF2, STAG1, CLGN, TSPAN16, SGF29, SLC35G2, H1-1, DENND6B, AMIGO3, SRP9, ABCE1, VEZT, UTP23, FANCI, COG8, RAB14, UBA6-DT, FLOT2, FAM8A1, RFFL, ANKS6, PCDHGA11,
CLNS1A, UBE2L6, FUNDC1, PDRG1, SNX3, CRYBB2P1, PCNX1, BTD, EIF3G, ZNF843, ERICH6, DEFB123, CUX1, CCNA2, INTS1, TRAF6, MARCHF7, SLC29A3, BRAT1, EFHD1, SRRT, USF3, PPP2CB, SCAF8, COMMD6,
TNPO3, IER2, ACKR3, POLE2, PCDHA6, NABP2, LIMK2, MIR3188, STARD8, ATPAF2, FBXL9P, TAF1B, ABCA17P, POLDIP3, CRACR2A, ANGPTL2, KIF22, GABPB2, UBE3A, RRAGA, FAM50B, NSMCE4A, BBS1, ZNF638, API5,
TBC1D20, BIK, LINC00240, HOXC10, TMEM65, SIRT4, BATF2, ADSS2, SECISBP2L, LMCD1, SLC26A6, NIP7, LAMB2, HCG11, SIDT1, CLCF1, SLC61A1, ADGRL2, COPS7B, CAMTA2, ADAM32, SH3PXD2A, CPAP, SNRPD1, TUBGCP6,
ZC3H10, RPL38, AP2A2, ZNF490, RAD51D, POLR2C, RPP14, SLC35B4, DYNC2H1, FHIP2A, VPS13D, OTUD3, GJC3, EMID1, CCDC87, PCDHA8, MAPK1, VPS8, IGF1, BAG1, EIF2D, MICAL3, ZNF620, NGDN, MED4,
LRRC4C, ZCCHC4, SGCE, ANXA2P2, IFI27L2, COQ10A, SBK2, TAB1, FGF7, HEATR5A, PMPCB, NUDT7, SEC62, ZNF697, MED23, PCDHA13, DGKD, POLR3A, ZBTB6, GSTA4, FBXO7, EIF1B, PPME1, LRRTM3, FASTKD5,
UBASH3B, AKR1B1, TPH2, PARP3, PUS7L, KHK, ARPC1A, PFDN4, CGB1, SSBP1, RPS3A, CCDC149, ZNF786, SCAP, FAM199X, NUFIP1, CDKN3, FLNB, TMCO1, POLR1F, TMEM18, FIBIN, ZNHIT6, RELT, MDC1,
CASP7, U2AF1, BICDL3P, TM2D3, EPB41L2, EXD3, GEMIN4, AMDHD1, NCOA4, AGO1, KCNH1, SYS1, UQCRC1, CDK11A, MAT2B, ASB6, KIF20B, ZEB2, TCHP, KIF26B, PAFAH2, FIBCD1, TMEM219, MARCHF5, ZSCAN21,
EHD2, SPECC1, ZNF266, ZCCHC17, MCM3AP-AS1, NDUFAF4, MRFAP1L1, DCUN1D4, DET1, RPL26, BMPR1B, TBX21, ACOT11, CYRIB, NDUFV1, SPRYD7, FLT3LG, SEC24B, EDN1, LINC00482, TPTE2P6, KYNU, BOLL, SH3GLB1, STARD10,
PCDHGA5, PCDHA3, IFT38, COPZ1, PTP4A1, MTHFD1L, TMEM272, MME, SIRT3, KHDC1, WDR5B, ZSCAN25, PIGL, BRMS1, ATXN3, MAPK8IP3, PRSS50, NME1-NME2, DIRC3, GNPTAB, MAU2, TYSND1, BYSL, CD8A, EARS2,
RINT1, TMEM116, ZNF341, LINC02389, SLC5A10, MAPK14, NOC3L, CLDN6, GRIK4, PRDX3, HADHA, TSLIG3C, TLR6, PRECSIT, OMA1, MKNK1, MINDY2, ABCA2, CPSF1, ZNHIT1, ZNF674, NTRK2, PHTF2, LXN, ESPL1,
CATSPER4, HAUS7, HSD17B11, PDGFRL, INPP5E, CSK, ATAD2B, TRIOBP, CBR4, FGD6, GRK2, BDH2, SUFU, CCDC83, ZNF548, INO80D, NUDT17, SYNRG, CAPN5, SNRPE, PHKB, NDUFC2-KCTD14, HSD3B7, PSMB4, JAK2,
MZT2A, COPS8, DYNLL1, PSD3, ANO3, NOL9, MIR138-1, NEK5, TGFA, CT62, SKIC3, MYO18A, SCARA5, DDX6, FXN, VBP1, C1R, H4C5, RNF7, FAM111A, LRRC71, KDELR1, MYBBP1A, PMP22, C1QBP,
ODAD4, GUSBP1, BCAS4, MAPK1IP1L, STYK1, MRGPRF, CENPF, PCDHA4, ZNF462, FADS1, ARMC5, VPS4A, ARPC3, ABCA15P, ESR1, ILK, TDRKH, P3H2, TSEN2, RAX, TUBE1, TMEM140, LIN9, TTPAL, RNF214,
AXDND1, POLR2J4, CASTOR3P, SNAR-G1, FAM193B, MYH10, MIR155HG, CCDC144A, SULF2, EI24, DEF6, KRI1, NADK2, SPEF2, ASAH1, COMTD1, PSMD11, ECI1, CTNNA2, PRKAG1, UBOX5, NAA80, ZC3H12C, PRR23B, LMTK2,
FDX1, TMEM208, SNX16, PSMD6, CERCAM, INTS3, SLC25A32, CHCHD5, METTL5, TSSK3, SUMF2, ACOT13, PIK3IP1, SNX7, MOB3B, GGT7, FBXO9, FAM171A2, NOXA1, AP4B1, DESI2, HNRNPUL1, TIPRL, OLFML3, P4HA1,
ATP6V1D, KIZ, MIPEP, EIF2B4, PCP4, PPARD, RBM10, TNFRSF14, DHX34, CCND1, NR4A3, MED17, HECW2, GPR156, ELOVL2, SPATS2L, TP53, ALKBH5, HSPA4L, STEAP1, NCKAP1, RSAD1, MIR197, TGM2, SACK1D,
MED12L, WRNIP1, CALB2, SUGT1P3, ROM1, TEN1-CDK3, ATAD1, ROR2, EID2B, YKT6, FYTTD1, GOT2, ZNF765, ZNF485, SORL1, RPL36A-HNRNPH2, CASP10, KRT20, MELTF, FYN, FNTB, OVCA2, TRA2B, RCAN2, DNM1,
MRPL17, IL1RAP, SLC31A2, SLC25A38, APOBEC3C, HEXIM2, CASP3, MAP7, BCL2L13, ZNF280A, EXT2, ARHGEF2, WDFY3-AS2, PAIP2, PRPF6, MIR2277, RNF224, CCDC144BP, ALKBH2, LETMD1, BRF2, IFITM2, OSGEPL1, H4C4, RALGAPA1,
TPI1P2, TGFB1, UBE2O, ZC3H7B, ZNF502, NUDT3, RPRM, PXN, UBR2, NUCB1, ATP6V0D1, LIN7B, CPNE3, SRP14, PIGC, GYS1, MGAT2, TMC7, STX16-NPEPL1, H3C2, HOMER3, TM7SF3, TADA1, LMBR1L, GRPR,
COQ10B, GEM, DNLZ, INKA2, TMED8, ESS2, IMPDH2, NSG2, IGF1R, EPDR1, MADD, PAK6, TRIM3, TOMM6, CHMP5, GDPD1, TIMCC, KAT2B, ZNF767P, FAM66C, ANP32B, DYNLT2, RNF146, TLE3, CAMK2D,
SLC25A37, DUSP12, KIFBP, LMO1, ERLIN2, GBA1, NCOR1, FCHO2, C1QL4, TBL2, XYLB, SCARNA2, TSNAXIP1, MALL, SCO1, GPALPP1, FITM2, PAXBP1, CILK1, SLCO4C1, PARK7, RHOT1, PCDH15, COL6A4P1, NKIRAS1,
RPLP0, CCPG1, STEAP1B, ZCCHC8, CSTF3, WDR70, CCZ1B, BUB3, NEGR1, ALAD, RAB21, REXO2, HCG25, NDUFB3, IRF9, DEF8, RBM45, TNFRSF21, IL12A, SCRN2, TSFM, DGAT1, TMEM14A, HIVEP3, MIR449C,
CDC42BPG, PRTFDC1, BOLA3-DT, ZFP36L1, FTSJ3, KCTD19, RTN4R, RPS4X, PRICKLE3, GULP1, PRKAA1, MRPL38, STEAP2, XPNPEP3, SLC35B2, NMB, AADAT, CDH11, HSD17B6, STIP1, ATN1, ALDH7A1, DHRS13, BBS12, GRM1,
M6PR, LINC00254, TEF, CYB5B, HYAL3, ZNF593, FAM225A, PCCB, PPA2, NLRX1, DNMBP, AANAT, CLU, MS4A15, CCDC6, TBC1D9B, DIAPH2, ITGA4, SCAI, LRIF1, SYNM, PLRG1, PARL, PCDHGA12, PPP4R3B,
SLC25A30, TMCO6, SRSF4, POLR2J3, IZUMO4, B3GALNT2, C2CD4A, TEX261, THOC2, HPD, SCN3A, FRG1, RSBN1L, SRGAP3, BECN1, PPT1, NCEH1, CTSK, KCNJ11, LBX2, XPO5, RFK, STOML1, UBR7, MIR22,
FXYD7, FOXA3, MYOF, MIR152, ZNF814, SYCE3, ZNF829, FRMD6-AS1, TMTC4, IARS1, MIR23A, UTP25, AQR, RPL36AL, SNAR-G2, ABCB7, NOL3, PRSS30P, MAP3K20, SRSF10, PDGFD, SGSM3, SGCD, MREG, RPL36,
HSPA2, MDP1, ABCD4, GFM1, ANKRD20A5P, DYNLT5, ALG3, ALG13, TPD52L1, ZNF691, CALHM5, ZFYVE19, TMEM128, ARL8B, OCRL, RAPGEF3, TOR1AIP2, TBPL1, HACD1, PCDHGB2, PIERCE2, HYOU1, AGAP2-AS1, TRAM1, MMAA,
P4HTM, ZC4H2, IKBIP, RNF43, GOSR1, ARB2A, FXR2, RORA, FBXW5, MNMIP1, NEURL3, CACNG7, DIAPH1, MAP6D1, CCBE1, TMEM106A, FUCA1, AGFG1, MZT2B, GUCY2EP, PTGS2, SPP1, ZNF559-ZNF177, CATSPERT, HTR1E,
DPP8, ANKRD18DP, MYO1B, MYC, SETD7, YTHDC2, COQ2, LAMB1, KCNS1, SAE1, SMARCC2, ZFAND4, NECAP2, RRP1, ANKRD52, PDS5A, FAM66B, GSS, RUBCNL, WBP2, BTBD17, RNF216, RPGR, PIH1D2, RAB11A,
TM4SF1, PSMC3IP, SIPA1, TARS2, ACTL8, ZNF3, TGFB2, MED28, MAP4K5, DLC1, RPL11, MAPT, FAM225B, QRICH1, RPSA, IQGAP2, CREB3L4, CLTB, RARS1, TRIM47, EPRS1, VPS36, TUBBP5, EIF4EBP3, PLPP6,
ALPL, CREG2, TMEM184A, ZNF221, SLC9A8, PSMG2, ZC3HAV1, ITPRID2, MESTIT1, TSPAN6, CIAO3, HAX1, KCNF1, ACYP2, HS1BP3, SNX17, USP15, ABCC10, FBXO4, ZNF417, CT45A1, IFI6, CDK11B, DPH7, SVIL,
COL21A1, GREB1L, HAUS6, SYS1-DBNDD2, PDS5B, CHEK2, ZBTB8A, UBFD1, RPL26L1, SGCZ, MAP2, ZNF282, SLC25A51, FUZ, CD80, CAMLG, IGBP1, RSL24D1, IMP4, CDS2, MON1A, SRXN1, GPRC5A, SNORD50A, SH3BGRL3,
GLB1L3, NRIP2, PINK1, YME1L1, CCDC142, DENND4B, CNNM3, PIP5K1C, BTC, EXOSC6, ZBTB33, MTDH, RGMB, UBA6, ALG5, TNFRSF12A, IRAK2, GRAMD1C, LRRC20, TOMM20L, KHDRBS3, LAMTOR1, ROR1, FKBP5, MORF4L2,
CAMK4, TAMM41, PCDHGA2, POLR2H, COX7B, MATK, EML3, MECR, MDM2, PIPOX, CALCRL, C1GALT1, MORN4, SRF, PCDHB18P, SIKE1, UNC13B, NDUFB7, DDX47, CEP20, VTI1A, COIL, COX15, TUBGCP5, CDKN2B-AS1,
CDC73, THAP2, SNX18, EMC9, PCSK5, ZNF180, SRRM3, CYB561D1, RNF150, ARHGAP24, TRIM41, DOP1A, CYB5R4, C2CD3, NDC1, RGPD5, RUBCN, AP3M2, TWSG1, SLC25A48, STK4, NOB1, PALM3, NOM1, THAP8,
ZNF568, R3HCC1, SCAF11, DHX8, CARD8-AS1, ERMN, KDM3B, TMEM106C, SPEF1, RFESD, KLHL3, ATXN7L3B, MIR1322, HADHB, MICAL1, SLC1A4, PLOD3, RRP8, SGPL1, TFAM, ZNF670, ANTXR1, VPS25, ZNF554, CDC25B,
GDE1, SNORD1C, DPP9, ZNF772, RHOJ, TMED3, GCHFR, TRIM14, EXD1, PTPN18, PCDHB2, AP4E1, PXDNL, GPR160, PRAME, MLLT11, TIGD4, ACP3, TNNT3, KCNV1, ZNF280C, RNF39, ADAM30, TMEM107, DCTN1,
RGS22, TSC22D3, FBXO43, FAM171B, MTMR9, MRPS33, ZNF268, CEBPB, LYRM2, SNX19, EXPH5, PPP6C, HOXD10, DBIL5P, RUFY4, AHCY, NHLRC1, ZNF783, YDJC, HSF2, RPL27A, NCBP2, TDRD7, PRPF18, PBLD,
PTGER1, NBPF10, PPP1R9A, RNF141, ATP11C, TLR10, HACL2, HOOK2, GLIPR1L2, ZNF34, UNC79, OR2L13, MIR130A, RNF144A, UBE3D, HYCC1, TRO, IRAK4, ANKRD6, ZNF398, NAPB, RNF217-AS1, CADM1, CEP120, ERP29,
GUSBP4, MYH7B, TMBIM1, CATSPERG, CAVIN2, HINT3, NR2C1, ARSK, SCG2, NR2F1, TSSK6, CSTF2, LPIN3, TNIK, HM13, SCNN1G, PCDHA2, PON3, CACNA1C, SNORD32A, CCDC59, GAA, SNORD100, GRIN3B, CXCL3,
VPS37D, ZNF256, HIC1, DDX20, YLPM1, B4GALNT1, CNIH1, FRG1BP, MIS18BP1, UBQLN4, RGS20, ANKRD45, N4BP2, SPRY4, DTD1, RNF216P1, SWAP70, B3GLCT, ZNF45, JADE1, ZNF25, C1RL, CXCL2, OPA1, LPGAT1,
TAFA2, SLC36A1, SNORD111B, ERMP1, POLR3E, TTC33, EHD3, FAF1, SAT1, MARCHF3, ALOXE3, SLC25A18, FBXO34, UTP6, RUFY2, SUGT1, ANGPT2, KY, MDFIC, DAZAP2, SFI1, SPAST, PDSS2, KIAA1328, UBXN4,
ENOSF1, ITGB3, SNHG7, CCDC88A, NRTN, ZNF627, BMPER, ETS2, FAF2, DUSP11, LEO1, UBXN2B, RBM47, ABLIM3, AARS2, PHLDA1, PIGO, ELMOD2, GATAD1, MAMLD1, CAB39L, RPS15, NXF1, RPS28, PRKCQ,
FBXO6, CFAP58, STXBP3, ZNF468, BPGM, ATP6V1G1, PCGEM1, TOMM22, ZBTB39, GSTM1, UBAC1, KCNT1, ITPK1, KNL1, PLCB3, CCDC148, ACTRT3, PTPN9, MIF4GD, GAL3ST4, PRRC2C, FBXL8, PLPP3, TFAP4, FLRT3,
ACCS, NUP43, SGTA, BIRC3, DNMT3A, SHOC2, CENPA, RBPJL, RPL15, ZBBX, SLC37A4, SF3A3, NME1, EIF1B-AS1, C2CD5, ST13, MTERF1, GUCY1B1, UBE2Q2P1, QSER1, MOGS, IGFBP5, PABPC4, MIR4729, USP51,
SAAL1, TLR1, MRPL34, TMOD4, ST3GAL5, CLUL1, FASN, LMBRD1, NEDD4, GGNBP1, HYCC2, RNLS, APBB2, SDHAP3, BANK1, NPR1, LZTR1, TRIP4, PANK2, ZNF219, MIR145, CASP2, CLOCK, SREK1IP1, NDST4,
SLC25A5-AS1, ABCD2, ASF1A, PRDM1, SNORD50B, PPIH, EMP2, ITFG1, KAT5, SELL, TIMM8B, MAP4K4, CCDC144CP, MIR323B, CAV1, HDAC8, ISG20, F2R, HMGB3P1, PRICKLE2, CRBN, EDAR, POFUT3, CAPZA2, NSMCE1,
MIEN1, NUDT22, ZNF589, SH3GL1, SRGAP1, ASB8, MACROH2A2, MEST, ADAMTS1, SLC6A15, EDN2, DRC2, PHKG1, MYO1D, MRPL58, AOX1, CETN4P, ECHDC2, CATSPERD, DCLRE1B, POLM, BOLA3, SLC16A9, ZDHHC6, TPPP3,
MAP2K7, PIH1D1, NDUFAB1, ZFP64, EXOG, RHOT2, ZDHHC5, CCDC63, GPATCH2, THUMPD1, RGS9, ZFC3H1, PDCD11, PPOX, RPL10A, ARHGAP22, ECE2, FRA10AC1, PGAM1, NAA20, RBM34, CARM1, MTMR6, DPEP3, PCDHB5,
CNNM1, ULBP1, PEG10, ANKRD39, THOC5, DPYSL3, NLE1, NRG2, TK1, ATMIN, NDUFA6, COX6A1, RPL23AP82, ZSCAN12, ASNSD1, TMEM179B, ANKRD46, MIR3939, HIBCH, ZNF114, TRPC4AP, DNAJC11, DEFB135, IL6R, ATG16L1,
TEN1, TRPT1, SLC48A1, GALNT11, TTC5, POLR2J2, ZNF594, PTPRE, ABHD5, ZNF140, FRMD4B, SNAPC5, SLC19A2, PDE4A, SLC2A10, CA13, SLC38A4, ZNF670-ZNF695, RANGAP1, DAAM2, PIGH, SDC1, ALG10, MMP19, MCM10,
PIGK, SV2B, CCDC144NL, NELFA, ZNF585A, KRTAP1-1, PSMD3, SLC25A22, MCM3, NFU1, CELF1, SEC14L1, MB, FAM66D, ZNF611, PODNL1, ABHD3, LRRC36, GTPBP10, CDKN2A, INSIG2, MLLT10P1, SPOCD1, REEP5, ZBTB45,
ACP2, DAPK3, NPY1R, PHAX, B3GALT4, KRT7, USP2, CRLF3, KITLG, GMFB, MCF2L, NDUFB10, TMEM221, PSMB7, CPNE4, RPS20, REPS1, TMT1B, NUS1, RRS1, SOX13, BAZ1B, PLEKHJ1, ADCK5, NOL7,
RMDN1, SETBP1, EPS8, BACE1, TUBB2A, FXR1, TMF1, PRDM5, CD82, PARM1, ATP10D, PCDHGC3, RADIL, ANKRD2, PF4V1, SLC14A2, METAP1, RNASE8, BIRC2, PBXIP1, TONSL, TRAM1L1, NOP10, RGPD8, TBCE,
GATA6, MT1DP, SNRNP40, RBM15B, RAPGEF6, CIB2, RBM19, ZC3H13, SLC60A2, MAML2, SNAR-H, SPOCK1, RBM17, TBX6, ITGA10, AJUBA, TPR, GYG1, CD274, BNIP1, SNTB1, GOLPH3L, IBA57, GLUD2, VPS13C,
PCNA, WDR83OS, RABGGTA, CYBRD1, IRAG1-AS1, PSMD8, DECR1, TOX4, TSC2, BAK1, CCR1, PDZD9, SPATA20, ENDOG, CSPP1, KCTD6, TMEM170A, PCDHAC1, MRPL39, AQP3, GAPVD1, CPE, CUL5, YTHDF2, TMEM242,
FAM133B, IPO9, MIR4521, NDUFA7, CES3, CEP57L1, CDC42SE1, ZNF607, BEND3, H2BC15, FOXN2, MNAT1, WFDC10A, PCDHB12, RHCG, ALCAM, HDDC3, AURKAIP1, ATM, TOR2A, MIR1915, MMP14, DUSP10, AFF1, TIMELESS,
RERG, RPIA, ACBD6, DDOST, CNPY1, GSPT1, AHCYL1, IFFO1, GPR37L1, MAP3K5, SLC22A17, PPIF, GNAI1, DENND2C, AFMID, TRAPPC6A, ANO6, ACBD5, CHD9, MTCH2, HNRNPU, AAAS, RAB3IP, CEMIP2, FARS2,
SPG11, TMEM51, RWDD3, MND1, DHRS7, LUC7L2, NDUFC2, STARD3, SPRYD4, CLTA, ATP5ME, GNAS, ZNF416, COMMD2, BANF1, SLC35E2B, CPEB3, PLXNB3, DIP2B, RHOC, BBS5, ZRANB2, TP53I11, GDF15, PRR14,
HGF, CDCA8, PRPSAP1, CLDN1, HIF1AN, ENOX1, ADRM1, TXNRD1, STAM2, NTS, POLR2J, STAG3L4, GPAT4, ATP6V1G2, HMSD, TLCD1, RAB2B, MIR3185, TLL2, BLOC1S4, EPHA1, MMP10, GALNT4, CWF19L2, CAPN1,
SNORA17A, MAPKBP1, RSF1, RND3, TUBG1, CASS4, CTR9, KCTD18, ROMO1, LSM11, MSN, POLH, EIF4E2, SARAF, TAF12, LINC00466, WIPF2, ATP6V0E2, MBTPS2, LRRC59, LAMC3, ZNF746, MCFD2, FIBP, TNR,
DAGLA, RPL5, WDR41, CCDC90B, SLC39A3, SNX10, CAB39, EPM2A, FBXO42, DENR, NAE1, CCZ1, EHD1, FAM162A, SLAIN2, MUS81, SLC9A4, EIF5B, FRS3, CTPS1, MIR100HG, ZNF184, POLR3B, MRPS2, NDST3,
BTBD18, NUP205, GOLM1, SRSF9, NOL11, IFT46, PPM1F, ODAD1, XTBD1, BLM, DDX18, CDC37L1, RPL10L, SMARCD1, COPS4, ADGRG3, TTLL4, SCN2A, PCDHB10, TOMM7, KRTCAP2, OS9, GTPBP8, DAB2, WDR81,
OXR1, C1S, TPGS2, DUSP18, VIRMA, POU2F1, ODAD3, SEMA3G, TBC1D19, SVIP, KCNJ6, FGFBP2, ADPRS, MIR330, LIX1, STX16, CREM, TMEM33, SLC30A5, NFS1, FRY, EEF2K, EIF2S1, RAB27B, RP9P,
FBXO47, CCDC69, GLIPR1L1, SELENOT, NFKBIL1, RSPH3, PCDHB7, ZNF75D, LMNB2, CDKN2C, UBE2N, ZNF8, NCKIPSD, BOD1L1, USP53, ADAM17, TUFM, QDPR, NIPAL3, ARL4A, GRIA1, MYSM1, PCDHB13, ABR, SLC38A11,
RAB6A, AGMO, ZNF565, SMTNL2, USP4, SNORD52, POLR2D, MOB3A, STAU2, CARD8, EID2, SLC16A14, PXDC1, SLC25A44, INSYN2B, ABCA3, BARX2, MAP2K1, CHAC2, BCRP2, DDX46, ZNF212, LAMA2, TCTN3, KIFAP3,
SDC2, GPKOW, STAG2, TPST1, NDUFB11, BCL2L1, ZDHHC18, PPIL6, TMBIM4, PSMB5, PIR, COG2, ZCCHC9, ZNF354A, DTWD2, TBX1, F5, CEP135, BBS10, COG3, ELOVL1, SOCS2, SLC38A10, SVEP1, TAF1C,
KCNH4, RPP40, PCDHGB7, VPS18, TMEM44, RAB1A, CCDC7, PIN1, RPL36A, PKN3, DMAC2, PLEKHA8P1, APBA3, ZNF425, SETD1A, METTL2B, NTRK1, NBN
